# positive regulation of glial cell migration

Organism: Homo sapiens
Source: Harmonizome dataset GO Biological Process Annotations 2025
Set type: biological process
Association: gene-biological process associations from curated gene annotations
Measurement: association by literature curation

Genes (8):
- TREM2 (triggering receptor expressed on myeloid cells 2)
- CSF1 (colony stimulating factor 1)
- CCL3 (C-C motif chemokine ligand 3)
- CCR2 (C-C motif chemokine receptor 2)
- P2RX4 (purinergic receptor P2X 4)
- CRKL (CRK like proto-oncogene, adaptor protein)
- P2RY12 (purinergic receptor P2Y12)
- CX3CL1 (C-X3-C motif chemokine ligand 1)

Link: http://amigo.geneontology.org/amigo/term/GO:1903977
